Organism: Drosophila melanogaster
Source: FlyBase gene groups

Nicotinic acetylcholine receptor subunits (NACHR) (10):
- nAChRalpha3 (nicotinic Acetylcholine Receptor alpha3)
- nAChRalpha5 (nicotinic Acetylcholine Receptor alpha5)
- nAChRbeta2 (nicotinic Acetylcholine Receptor beta2)
- nAChRbeta1 (nicotinic Acetylcholine Receptor beta1)
- nAChRalpha7 (nicotinic Acetylcholine Receptor alpha7)
- nAChRalpha1 (nicotinic Acetylcholine Receptor alpha1)
- nAChRalpha6 (nicotinic Acetylcholine Receptor alpha6)
- nAChRalpha4 (nicotinic Acetylcholine Receptor alpha4)
- nAChRalpha2 (nicotinic Acetylcholine Receptor alpha2)
- nAChRbeta3 (nicotinic Acetylcholine Receptor beta3)

Muscarinic acetylcholine receptors (MACHR) (3):
mAChR-C, mAChR-A, mAChR-B

Gene group: Acetylcholine receptors (ACHR)
Identifier: FBgg0000095
Parent terms: subgroup of Transmembrane receptors (TM-R)
Child terms with annotated genes: Nicotinic acetylcholine receptor subunits (NACHR) (10); Muscarinic acetylcholine receptors (MACHR) (3)
